Set: arpc1b
Species: Homo sapiens
Database: Harmonizome dataset GeneRIF Biological Term Annotations
Description: actin related protein 2/3 complex, subunit 1B, 41kDa. This gene encodes one of seven subunits of the human Arp2/3 protein complex. This subunit is a member of the SOP2 family of proteins and is most similar to the protein encoded by gene ARPC1A. The similarity between these two proteins suggests that they both may function as p41 subunit of the human Arp2/3 complex that has been implicated in the control of actin polymerization in cells. It is possible that the p41 subunit is involved in assembling and maintaining the structure of the Arp2/3 complex. Multiple versions of the p41 subunit may adapt the functions of the complex to different cell types or developmental stages. This protein also has a role in centrosomal homeostasis by being an activator and substrate of the Aurora A kinase. [provided by RefSeq, Mar 2011] (NCBI Entrez Gene Database, 10095)
Set type: biological term
Association: gene-biological term associations from literature-supported statements describing functions of genes
Measurement: association by literature curation

Genes (2):
- ARPC1B (actin related protein 2/3 complex subunit 1B)
- AURKA (aurora kinase A)
